Myb messenger RNA (MYB mRNA)
Therapeutic Target Database, clinical trial target

Gene: MYB
Synonyms: Transcriptional activator Myb (mRNA); Proto-oncogene c-Myb (mRNA)
Class: mRNA target
Function: Plays an important role in the control of proliferation and differentiation of hematopoietic progenitor cells. Transcriptional activator; DNA-binding protein that specifically recognize the sequence 5'-YAAC[GT]G-3'.

Drugs by highest clinical status
Phase 2: LR3001
